Organism: Homo sapiens
Source: miEAA, NPInter precursor

microRNAs (1):
- hsa-mir-137

microRNA set: NONHSAG011960
